# Fur-1 iModulon

Organism: Acinetobacter baumannii AB5075
Source: iModulonDB, dataset precise139
Method: independent component analysis of an RNA expression compendium
Expression variance explained: 0.75%

Member genes:
- ABUW_0044: hypothetical protein
- ABUW_0159: TonB-dependent receptor protein [Inorganic ion transport and metabolism]
- ABUW_0307: hypothetical protein [Inorganic ion transport and metabolism]
- ABUW_0698: flavodoxin/nitric oxide synthase [Inorganic ion transport and metabolism]
- ABUW_0952: hypothetical protein
- ABUW_1003: MFS family drug transporter [Amino acid transport and metabolism]
- bauE (ABUW_1175): ferric acinetobactin transport system ATP-binding protein [Inorganic ion transport and metabolism]
- bauB (ABUW_1176): ferric acinetobactin transport system periplasmic binding protein [Inorganic ion transport and metabolism]
- bauA (ABUW_1177): ferric acinetobactin receptor [Inorganic ion transport and metabolism]
- ABUW_1183: hypothetical protein
- ABUW_1184: ABC transporter, ATP-binding protein [Defense mechanisms]
- ABUW_1185: ABC transporter [Defense mechanisms]
- basH (ABUW_1186): thioesterase [Secondary metabolites biosynthesis, transport, and catabolism]
- basI (ABUW_1187): phosphopantetheinyl transferase [Secondary metabolites biosynthesis, transport, and catabolism]
- basJ (ABUW_1188): isochorismate synthetase [Coenzyme transport and metabolism]
- ABUW_1336: efflux transporter, RND family [Cell wall/membrane/envelope biogenesis]
- ABUW_1355: complement control module protein [Inorganic ion transport and metabolism]
- ABUW_1364: alpha/beta hydrolase fold protein [Function unknown]
- ABUW_1645: transcriptional regulator, TetR family [Transcription]
- ABUW_1646: TonB-dependent siderophore receptor [Inorganic ion transport and metabolism]
- ABUW_1800: ferrichrome-iron receptor [Inorganic ion transport and metabolism]
- ABUW_2144: hypothetical protein
- ABUW_2165: outer-membrane receptor for Fe(III)-coprogen,Fe(III)-ferrioxamine B and Fe(III)-rhodotrulic acid [Inorganic ion transport and metabolism]
- ABUW_2183: dimethylmenaquinone methyltransferase [Coenzyme transport and metabolism]
- ABUW_2184: hypothetical protein [Function unknown]
- ABUW_2189: IucA/IucC-family aerobactin siderophore biosynthesis component [Secondary metabolites biosynthesis, transport, and catabolism]
- ABUW_2358: proton/sodium-glutamate symport protein [Intracellular trafficking, secretion, and vesicular transport]
- ABUW_2828: TonB-dependent siderophore receptor [Inorganic ion transport and metabolism]
- ABUW_2984: hypothetical protein [Function unknown]
- ABUW_2986: putative transmembrane sensor protein FecR [Inorganic ion transport and metabolism]
- ABUW_2987: RNA polymerase sigma factor FecI [Transcription]
- bfr2 (ABUW_3125): bacterioferritin [Inorganic ion transport and metabolism]
- ABUW_3126: hypothetical protein
- ABUW_3329: hypothetical protein
- ABUW_3403: TonB-dependent receptor [Inorganic ion transport and metabolism]
- ABUW_3424: biopolymer transport protein ExbD/TolR [Intracellular trafficking, secretion, and vesicular transport]
- ABUW_3425: MotA/TolQ/ExbB proton channel [Intracellular trafficking, secretion, and vesicular transport]
- ABUW_3426: TonB protein [Cell wall/membrane/envelope biogenesis]
- feoB (ABUW_3632): ferrous iron transport protein B [Inorganic ion transport and metabolism]
- feoA (ABUW_3633): iron transporter [Inorganic ion transport and metabolism]
- ABUW_4030: hypothetical protein

Regulator: Fur
Function: Iron homeostasis
Category: Inorganic ions
Overlap with the known regulon: precision 37%, recall 35%
